Organism: Homo sapiens
Source: miEAA, miRPathDB Reactome mature

microRNAs (13):
- hsa-miR-15a-5p
- hsa-miR-194-5p
- hsa-miR-200b-3p
- hsa-miR-200c-3p
- hsa-miR-218-5p
- hsa-miR-29a-3p
- hsa-miR-29b-3p
- hsa-miR-29c-3p
- hsa-miR-29c-5p
- hsa-miR-369-5p
- hsa-miR-376c-3p
- hsa-miR-633
- hsa-miR-6757-3p

microRNA set: SUMOylation of DNA methylation proteins
